# camera-type eye morphogenesis

Organism: Danio rerio
Source: ZFIN single-gene phenotypes, by affected structure or process
Aspect: biological process

The process in which the anatomical structures of the eye are generated and organized. The camera-type eye is an organ of sight that receives light through an aperture and focuses it through a lens, projecting it on a photoreceptor field.

Genes whose perturbation gives this phenotype (8):
- foxc1a (forkhead box C1a): (decreased process quality) foxc1a<mw711/mw711> ZDB-PUB-200729-7
- wnt11f2 (wnt 11, family member 2): (disrupted) wnt11f2<tx226/tx226> ZDB-PUB-080825-3
- pitx2 (paired-like homeodomain 2): (process quality) WT + MO4-pitx2 ZDB-PUB-120207-8; (disrupted) pitx2<sny7/sny7> (AB/TU) ZDB-PUB-160615-2; (disrupted) pitx2<sny6/sny6> (AB/TU) ZDB-PUB-160615-2
- ahi1 (Abelson helper integration site 1): (decreased process quality) WT + MO1-ahi1 ZDB-PUB-111013-17
- ndr2 (nodal-related 2): (disrupted) AB + MO1-ndr2 ZDB-PUB-080825-3
- rax (retina and anterior neural fold homeobox): (disrupted) rx3<s399/s399> ZDB-PUB-030902-12
- mab21l1 (mab-21-like 1): (decreased process quality) mab21l1<mw714/mw714> ZDB-PUB-210212-8
- dag1 (dystroglycan 1): (process quality) dag1<cl500/cl500> (AB) ZDB-PUB-110214-7

Further genes annotated to more specific terms (187):
atp6ap1b, marcksa, cdk5r2a, six7, dusp26, znf703, pax6b, nphp4, adamts10, kif3b, hdac1, cerkl, insm1a, dnmt1, kars1, pax2a, atp6v1e1b, hist2h3ca1, efnb2a, alcama, cplx4a, ahctf1, cenpw, bbs1, irx7,
dnase1l1l, six6b, prkci, iqce, smarca5, rarga, atp6ap2, fto, fn1a, stra6l, psmd6, irx1a, doy, atp6v0d1, ranbp9, prpf3, pals1a, crim1, dct, atp6v1f, foxe3, lgsn, egr1, armc9, vps45,
cdk5r1b, reep6, plxna1a, lama1, tln1, prps1a, zic1, dnmt3bb.1, slbp, ntn1a, lamb1a, id2a, abhd12, wdr43, paf1, toporsa, atp6v1h, exoc5, ptch1, alx1, plxna2, cdh6, dmbx1b, ran, wnt5b,
foxg1a, cdk5, gdf6a, hspa8, thrb, cldn3c, tcf4, arl6ip1, wars1, paics, pcsk7, eftud2, lum, draxina, eys, znf503, cep290, dync1h1, tfap2a, mib1, chm, sema4aa, rerea, rx1, mab21l2,
obscnb, sufu, sema6a, dmbx1a, mcrs1, nr2e3, bbs9, atp6v0e1, nup107, ptpra, chd7, cyfip2, sema6ca, rpgrip1, fgf8a, meis1b, poc1b, rnf2, rp2, top2a, rbm24a, bcl6aa, rpgrb, mmp14a, fkrp,
crb2a, tbl3, foxd3, traf4a, agrn, atp6v0ca, ryk, atoh8, sec13, tdgf1, glis2b, tbcd, ptk2ab, cdh2, dnmt3bb.2, dctn1a, dry, epb41l5, alox12, nek2, sacs, ift70, smarca4a, dharma, atxn7,
pard3ab, llgl1, ocrl, lmo2, cdh4, vsx2, mdka, emx2, pde6c, prpf31, crk, bcor, hes4, bicdl1, crkl, cdh11, vars1, rab11fip4a, irx2a, hmx1, cactin, rab18b, pde6d, ipo13b, adamts16,
smad5, rbp4l, dio3b, lrp2a, gart, popdc1, cdipt, tatdn1, mych, plod3, fzd8a, itga5

Identifier: GO:0048593
Synonyms: camera-style eye morphogenesis
Parent terms: is a eye morphogenesis; part of camera-type eye development
Child terms with annotated genes: lens morphogenesis in camera-type eye (11); establishment of epithelial cell apical/basal polarity involved in camera-type eye morphogenesis (1); embryonic camera-type eye morphogenesis (36); retina morphogenesis in camera-type eye (155)
